Curated Gene Ontology annotations of one organism
Evidence codes: IDA direct assay

response to antibiotic (biological process, GO:0046677)
- Q44245 (Aminoglycoside N(6')-acetyltransferase type 1): involved in, IDA PMID:7810994

aminoglycoside 6'-N-acetyltransferase activity (molecular function, GO:0047663)
- Q44245: enables, IDA PMID:7810994

Organism: Acinetobacter genomosp. 13
